Organism: Homo sapiens
Source: miEAA, miRTarBase mature

microRNAs (2):
hsa-miR-124-3p, hsa-miR-29a-3p

microRNA set: FAM133A
